Organism: Caenorhabditis elegans
Source: Gene Ontology annotations
Aspect: biological process
Evidence codes: IBA biological aspect of ancestor

Genes annotated directly (2):
- prx-6 (Peroxisomal ATPase PEX1): involved in, IBA
- prx-1 (Peroxisomal ATPase PEX1): involved in, IBA

GO term: protein unfolding
The process of assisting in the disassembly of non-covalent linkages in a protein or protein aggregate, often where the proteins are in a non-functional or denatured state.
Identifier: GO:0043335
Parent terms: is a cellular process
